Organism: Homo sapiens
Source: Enrichr library PhenGenI Association 2021
Set type: genes mapped to variants associated with a trait
Resource: https://www.ncbi.nlm.nih.gov/gap/phegeni

Genes (11):
ANKRD44 ANKRD44-IT1 CHIA DLL1 FLJ38122 GRXCR1 MIR4301 PNP PRKG1 RPS7P7 TMPRSS5

Gene set: Interferon-alpha
